positive regulation of mini excitatory postsynaptic potential (GO:0061885)
Mus musculus, miEAA, GO Annotations indirect mature

microRNAs (5):
- mmu-miR-466l-5p
- mmu-miR-466i-5p
- mmu-miR-30e-5p
- mmu-miR-466k
- mmu-miR-466d-5p
